GO0000132 establishment of mitotic spindle orientation
Homo sapiens, miEAA, miRWalk GO mature

microRNAs (42):
- hsa-miR-320a-3p
- hsa-miR-375-3p
- hsa-miR-326
- hsa-miR-562
- hsa-miR-17-5p
- hsa-miR-877-3p
- hsa-miR-96-5p
- hsa-miR-324-3p
- hsa-miR-99a-5p
- hsa-miR-101-3p
- hsa-miR-193b-3p
- hsa-miR-296-3p
- hsa-miR-151a-3p
- hsa-miR-373-3p
- hsa-miR-378a-3p
- hsa-miR-421
- hsa-miR-25-3p
- hsa-miR-192-5p
- hsa-miR-149-5p
- hsa-miR-26b-5p
- hsa-miR-3196
- hsa-miR-1301-3p
- hsa-miR-423-3p
- hsa-miR-324-5p
- hsa-miR-181b-5p
- hsa-miR-744-5p
- hsa-miR-222-3p
- hsa-miR-18a-5p
- hsa-miR-215-5p
- hsa-miR-16-5p
- hsa-miR-106b-5p
- hsa-miR-92b-5p
- hsa-miR-335-5p
- hsa-miR-100-5p
- hsa-miR-877-5p
- hsa-miR-423-5p
- hsa-miR-652-3p
- hsa-miR-30a-5p
- hsa-miR-124-3p
- hsa-miR-769-5p
- hsa-miR-18a-3p
- hsa-let-7b-5p
